cellular response to reactive oxygen species
Arabidopsis thaliana, Gene Ontology annotations

Any process that results in a change in state or activity of a cell (in terms of movement, secretion, enzyme production, gene expression, etc.) as a result of a reactive oxygen species stimulus. Reactive oxygen species include singlet oxygen, superoxide, and oxygen free radicals.

Identifier: GO:0034614
Synonyms: cellular response to active oxygen species; cellular response to AOS; cellular response to reactive oxidative species; cellular response to reactive oxygen intermediate; cellular response to ROI; cellular response to ROS
Parent terms: is a response to reactive oxygen species; is a cellular response to oxidative stress; is a cellular response to oxygen-containing compound
Child terms with annotated genes: cellular response to hydrogen peroxide (7); cellular response to oxygen radical (15); cellular response to singlet oxygen (8); cellular response to ozone (3); programmed cell death in response to reactive oxygen species (9)
Aspect: biological process
Evidence codes: IEA electronic annotation; IEP expression pattern; IGI genetic interaction

Genes annotated directly (8):
- AT2G29070 (Ubiquitin fusion degradation UFD1 family protein): involved in, IEA
- AT2G47970 (Nuclear pore localization protein NPL4): involved in, IEP PMID:35417702; IEA
- AT4G38930 (Ubiquitin fusion degradation UFD1 family protein): involved in, IEP PMID:35417702; IEA
- CDC48 (cell division cycle 48): involved in, IEP PMID:35417702
- DOX1 (Peroxidase superfamily protein): involved in, IEP PMID:12060227
- NPL41 (NPL4-like protein 1): involved in, IEP PMID:35417702; IEA
- PUB4 (RING/U-box superfamily protein with ARM repeat domain-containing protein): acts upstream of or within, IGI with FC2 PMID:26494759
- UFD1 (ubiquitin fusion degradation 1): involved in, IEP PMID:35417702; IEA

Further genes annotated to more specific terms (34):
- EX1 (UvrB/UvrC domain protein (DUF3506))
- CSD2 (copper/zinc superoxide dismutase 2)
- WRKY8 (WRKY DNA-binding protein 8)
- AT5G16470 (zinc finger (C2H2 type) family protein)
- CSD1 (copper/zinc superoxide dismutase 1)
- NTRA (NADPH-dependent thioredoxin reductase A)
- FSD2 (Fe superoxide dismutase 2)
- PAP1
- MSD1 (manganese superoxide dismutase 1)
- NTRC (NADPH-dependent thioredoxin reductase C)
- NTRB (NADPH-dependent thioredoxin reductase B)
- MTM1
- NAC017 (NAC domain containing protein 17)
- AT3G02790 (zinc finger (C2H2 type) family protein)
- CRY1 (cryptochrome 1)
- AT3G56350 (Iron/manganese superoxide dismutase family protein)
- MSL10 (mechanosensitive channel of small conductance-like 10)
- AT5G55580 (Mitochondrial transcription termination factor family protein)
- NDPK1 (nucleoside diphosphate kinase)
- CSD3 (copper/zinc superoxide dismutase 3)
- AT4G13540 (golgin family A protein)
- UGT74E2 (Uridine diphosphate glycosyltransferase 74E2)
- EMB93 (Mitochondrial transcription termination factor family protein)
- AT3G13610 (2-oxoglutarate (2OG) and Fe(II)-dependent oxygenase superfamily protein)
- GP ALPHA 1 (G protein alpha subunit 1)
- AT2G46320 (Mitochondrial substrate carrier family protein)
- CCS (copper chaperone for SOD1)
- AT3G23020 (Tetratricopeptide repeat (TPR)-like superfamily protein)
- HK5 (histidine kinase 5)
- EX2 (UvrB/UvrC domain protein (DUF3506))
- FSD1 (Fe superoxide dismutase 1)
- MC8 (metacaspase 8)
- FSD3 (Fe superoxide dismutase 3)
- DHAR1 (dehydroascorbate reductase)
